Organism: Homo sapiens
Source: Gene Ontology annotations
Aspect: biological process
Evidence codes: IEA electronic annotation; ISS sequence or structural similarity

Genes annotated directly (2):
- CASP3 (caspase 3): involved in, IEA
- SCN2A (sodium voltage-gated channel alpha subunit 2): acts upstream of or within, ISS

GO term: intrinsic apoptotic signaling pathway in response to osmotic stress
The series of molecular signals in which an intracellular signal is conveyed to trigger the apoptotic death of a cell. The pathway is induced in response to changes in intracellular ion homeostasis, and ends when the execution phase of apoptosis is triggered.
Identifier: GO:0008627
Parent terms: is a cellular response to osmotic stress; is a intrinsic apoptotic signaling pathway
